# PHF1 (PHD finger protein 1)

Organism: Homo sapiens
Source: ChEA3 tissue library, ovary
Content: genes co-expressed with the factor in samples of this tissue

Co-expressed genes (300):
TCF25, CFAP97D1, TCF21, STIM1, RASGEF1B, SBK1, LST1, LEMD2, STK11, SMARCB1, RPH3A, CD300E, RP11-147B8.3, MTMR12, FLI1, LTBP2, SAFB2, SGSM3, WASH6P, EIF3K, TRIM26, ZNF736P11Y, AC006328.9, MED13P1, CTD-2574D22.6,
AP000351.1, IGLV3-31, RP11-514P8.6, MTCYBP1, AC005042.1, AC006335.10, AC006335.6, AC006366.3, AC006445.1, AC006499.9, AC007274.2, AC007322.1, AC007322.3, AC007322.5, AC007322.7, AC007742.3, AC007967.2, AC007967.3, AC007967.4, AC008622.1, AC008641.1, AC009491.2, AC009947.2, AC009947.5, AC010086.1,
AC010086.5, AC010141.1, AC010141.4, AC010141.6, AC010141.8, AC010154.2, AC011380.1, AC012363.1, AC015818.6, AC016734.1, AC016991.1, AC018902.1, AC022210.1, AC023274.4, AC026449.1, AC055866.1, AC063956.1, AC063956.2, AC069499.1, AC073130.2, AC091304.1, AC098784.1, AC104581.1, AC105009.1, AL049872.1,
AL135842.1, AL138751.1, AL158839.1, AL162426.1, AL356135.1, AP001888.1, ARL2BPP10, BPY2DP, CASKP1, CDY1, CDY10P, CDY11P, CDY12P, CDY13P, CDY14P, CDY15P, CDY17P, CDY18P, CDY19P, CDY1B, CDY20P, CDY22P, CDY23P, CDY2B, CDY5P,
CDY6P, CDY7P, CDY8P, CDY9P, CLUHP2, CT476828.1, CT476828.10, CT476828.12, CT476828.13, CT476828.14, CT476828.15, CT476828.16, CT476828.17, CT476828.18, CT476828.19, CT476828.2, CT476828.23, CT476828.24, CT476828.25, CT476828.3, CT476828.4, CT476828.6, CT476828.7, CT476828.8, CT476828.9,
CTB-147N14.7, CTD-2031P19.4, DNAJC19P2, DUX4L1, DUX4L12, DUX4L2, DUX4L3, DBET, DUX4L5, DUX4L6, FAM197Y1P, GAPDHP17, GPM6BP1, GPM6BP2, GPR143YP, GS1-388B5.8, GU182339.6, GU182343.5, GU182354.3, GU182354.5, GU182358.3, HSFY4P, HSFY5P, HSFY6P, HSFY7P,
HSFY8P, IGHD1-1, IGHD1-14, IGHD1-20, IGHD1-26, IGHD1-7, IGHD1OR15-1A, IGHD1OR15-1B, IGHD2-21, IGHD4-11, IGHD4-17, IGHD4-23, IGHD4-4, IGHD4OR15-4A, IGHD4OR15-4B, IGHD5-12, IGHD5-18, IGHD5-24, IGHD5-5, IGHD5OR15-5A, IGHD5OR15-5B, IGHD6-13, IGHD6-19, IGHD6-25, IGHD6-6,
IGHD7-27, IGHVII-67-1, IGHVIII-22-2, MED14P1, MTCYBP2, MTND1P1, MTND2P3, MTND6P1, NEFLP1, OFD1P10Y, OFD1P11Y, OFD1P12Y, OFD1P13Y, OFD1P16Y, OFD1P18Y, OFD1P1Y, OFD1P3Y, OFD1P4Y, OFD1P7Y, OFD1P8Y, OFD1P9Y, PNPLA4P1, PRY, PRY2, PRYP2,
PRYP4, PRYP5, PRYP6, RAB9AP2, RAB9AP5, RBMY1A1, RBMY1A3P, RBMY1B, RBMY1D, RBMY1E, RBMY1KP, RBMY2AP, RBMY2BP, RBMY2CP, RBMY2DP, RBMY2EP, RBMY2GP, RBMY2HP, RBMY2JP, RBMY2KP, RBMY2NP, RBMY2OP, RBMY2QP, RBMY2TP, RBMY2UP,
RBMY2XP, RBMY2YP, RBMY3AP, RCC2P2, RP1-66C13.2, RP1-85D24.4, RP11-105L10.1, RP11-108F14.1, RP11-109F19.1, RP11-118E9.1, RP11-145M9.2, RP11-157B13.10, RP11-160K17.1, RP11-17E15.1, RP11-23E10.5, RP11-256K9.1, RP11-324E6.8, RP11-356K22.1, RP11-357E16.1, RP11-373F14.1, RP11-373F14.2, RP11-427G18.1, RP11-441G8.1, RP11-467N20.8, RP11-473E1.1,
RP11-483E23.12, RP11-492C2.1, RP11-507A3.1, RP11-536P16.11, RP11-566H16.1, RP11-576C2.1, RP11-586K12.5, RP5-1174J21.1, RP6-166C19.18, RP6-166C19.23, RPL41P1, RPL41P5, SHROOM2P1, SRY, TAF9P1, TAF9P2, ELOCP10, ELOCP11, ELOCP12, ELOCP13, ELOCP14, ELOCP15, ELOCP16, ELOCP17, ELOCP26,
ELOCP34, ELOCP35, ELOCP4, ELOCP5, ELOCP6, ELOCP7, ELOCP8, ELOCP9, TRAPPC2P5, TRAPPC2P7, TRAPPC2P9, TRBD1, TRDD1, TRDD2, TRDD3, TRIM60P10Y, TRIM60P11Y, TRIM60P3Y, TRIM60P5Y, TRIM60P8Y, TRIM60P9Y, TSPY1, TSPY10, TSPY11P, TSPY12P
